Organism: Caenorhabditis elegans
Source: WormEnrichr library Anatomic Associations WormBase 2018
Set type: genes associated with an anatomical structure

Genes (96):
- aakg-3 (CBS domain-containing protein)
- aex-2 (G-protein coupled receptor aex-2)
- aldo-1 (Fructose-bisphosphate aldolase 1)
- arg-1 (Delta-like protein)
- ari-1.1 (E3 ubiquitin-protein ligase ari-1.1)
- bkip-1 (BK channel Interacting Protein)
- cbpl-1 (Cortactin-binding protein-2 N-terminal domain-containing protein)
- cca-1 (Voltage-dependent T-type calcium channel subunit alpha)
- cdh-4 (Cadherin-4)
- ceh-24 (Homeobox protein ceh-24)
- clh-3 (Chloride channel protein;Chloride channel protein clh-3)
- cln-3.1 (Battenin)
- cpn-3 (Calponin-homology (CH) domain-containing protein)
- ctn-1 (Alpha-catulin)
- ddr-1 (Discoidin domain-containing receptor A)
- dhhc-4 (DHHC-types zinc finger protein;Palmitoyltransferase;Zinc finger DHHC domain-containing protein 4)
- dig-1 (Mesocentin)
- dsc-1 (Homeobox protein dsc-1)
- dyb-1 (Dystrobrevin-1)
- etr-1 (RRM domain-containing protein)
- exp-1 (Gamma-aminobutyric acid receptor exp-1)
- F08D12.7 (T20D4.11-like domain-containing protein)
- F41E7.6 (Choline/carnitine acyltransferase domain-containing protein)
- F55C7.2 (uncharacterized protein)
- frpr-18 (FMRFamide peptide receptor frpr-18)
- glb-20 (GLOBIN domain-containing protein)
- glb-26 (Globin-like protein 26)
- gly-18 (GLYcosylation related)
- goa-1 (Guanine nucleotide-binding protein G(o) subunit alpha)
- hlh-2 (Helix-loop-helix protein hlh-2)
- hlh-8 (Twist-related protein)
- hsp-16.1 (Heat shock protein Hsp-16.1/Hsp-16.11)
- hsp-16.2 (Heat shock protein hsp-16.2;SHSP domain-containing protein)
- hsp-16.41 (Heat shock protein Hsp-16.41)
- hsp-16.48 (Heat shock protein Hsp-16.48/Hsp-16.49)
- hsp-3 (Heat shock 70 kDa protein C)
- hsp-4 (Endoplasmic reticulum chaperone BiP homolog;Heat shock 70 kDa protein D)
- ikke-1 (Inhibitor of nuclear factor kappa-B kinase epsilon subunit homolog 1)
- ins-23 (putative insulin-like peptide alpha-type 3)
- ins-27 (INSulin related)
- islo-1 (Interactor with SLO-1)
- jph-1 (Junctophilin-1)
- lgc-34 (Neurotransmitter-gated ion-channel ligand-binding domain-containing protein)
- mec-1 (BPTI/Kunitz inhibitor domain-containing protein;CRE-MEC-1 protein;Papilin)
- mec-6 (Mechanosensory abnormality protein 6)
- mig-14 (Protein wntless homolog)
- mig-6 (Papilin)
- mir-67 (pre-microRNA mir-67)
- mps-2 (MiRP K channel accessory Subunit)
- mps-4 (MinK-related peptide, potassium channel accessory subunit protein 4)
- mrp-5 (Multidrug resistance-associated protein 5)
- myo-3 (Myosin-3)
- nas-32 (Zinc metalloproteinase nas-32)
- ncx-2 (Calx-beta domain-containing protein;Sodium/calcium exchanger membrane region domain-containing protein)
- nhr-18 (Nuclear hormone receptor family member nhr-18)
- nid-1 (Nidogen)
- nstp-4 (UDP-N-acetylglucosamine/UDP-N-acetylgalactosaminetransporter nstp-4)
- pal-1 (Homeobox protein pal-1)
- pat-3 (Integrin beta pat-3)
- pcm-1 (Protein-L-isoaspartate O-methyltransferase)
- pdi-6 (Protein disulfide-isomerase A6 homolog)
- pha-4 (Defective pharyngeal development protein 4)
- pho-14 (Histidine acid phosphatase)
- plr-1 (putative E3 ubiquitin-protein ligase plr-1)
- ptl-1 (Microtubule-associated protein)
- R12E2.7 (uncharacterized protein)
- rep-1 (Rab proteins geranylgeranyltransferase component A 1)
- set-18 (Histone-lysine N-methyltransferase set-18)
- sgcb-1 (Beta-sarcoglycan)
- slo-1 (BK channel;Calcium-activated potassium channel slo-1)
- smp-1 (Sema domain-containing protein;Semaphorin-1A)
- snf-6 (Sodium-dependent acetylcholine transporter)
- snr-5 (putative small nuclear ribonucleoprotein F)
- stn-2 (PDZ domain-containing protein)
- sup-10 (Putative potassium channel regulatory protein sup-10)
- T10B11.6 (Transmembrane protein 53)
- T12D8.9 (Protein PFC0760c-like)
- tag-30 (BTB domain-containing protein)
- tax-6 (Serine/threonine-protein phosphatase 2B catalytic subunit)
- tns-1 (Tensin homolog)
- tor-1 (Torsin)
- trp-1 (Transient receptor ion channel domain-containing protein;Transient-receptor-potential-like protein)
- unc-1 (Band 7 domain-containing protein;Protein unc-1)
- unc-15 (Paramyosin)
- unc-45 (UNC-45/Cro1/She4 central domain-containing protein)
- unc-50 (Protein unc-50)
- unc-53 (Adapter protein unc-53;Calponin-homology (CH) domain-containing protein)
- unc-64 (Syntaxin-1A homolog)
- unc-73 (CRAL-TRIO domain-containing protein;DH domain-containing protein;Rho guanine nucleotide exchange factor 26;Triple functional domain protein)
- unc-87 (Protein unc-87)
- unc-89 (Muscle M-line assembly protein unc-89)
- unc-9 (Innexin;Innexin unc-9)
- unc-93 (Putative potassium channel regulatory protein unc-93)
- ver-1 (Protein ver-1)
- zag-1 (Zinc finger E-box-binding homeobox protein zag-1)
- zig-6 (Zwei Ig domain protein zig-6)

Set: intestinal muscle(WBbt:0005796)
